Organism: Drosophila melanogaster
Source: FlyBase gene groups

Members (12):
- E(spl)m2-BFM
- E(spl)m3-HLH
- E(spl)m4-BFM
- E(spl)m5-HLH
- E(spl)m6-BFM
- E(spl)m7-HLH
- E(spl)m8-HLH
- E(spl)malpha-BFM
- E(spl)mbeta-HLH
- E(spl)mdelta-HLH
- E(spl)mgamma-HLH
- Kaz-m1 (Kazal-type protease inhibitor m1)

Gene group: Enhancer of split gene complex (ESPL-C)
Identifier: FBgg0000271
